JADE3 (Homo sapiens): relations recorded in curated interaction databases

JADE3 interacts with AHNAK (IntAct/BioGRID) [PMID 30021884]; ANAPC2 (BioGRID) [PMID 34079125]; ASH2L (BioGRID) [PMID 34079125]; ASXL2 (BioGRID) [PMID 24981860]; BRD1 (BioGRID) [PMID 24981860]; BRD3 (BioGRID) [PMID 30554943]; BRPF1 (BioGRID) [PMID 24981860]; BRPF3 (BioGRID) [PMID 24981860]; CASP6 (IntAct) [PMID 32814053]; CBX1 (IntAct/BioGRID) [PMID 26496610]; CBX3 (BioGRID) [PMID 34079125]; CDK11A (BioGRID) [PMID 36736316]; CDK11B (BioGRID) [PMID 36736316]; CENPA (BioGRID) [PMID 34079125]; COIL (BioGRID) [PMID 34079125]; CSNK2A2 (BioGRID) [PMID 24981860]; CSNK2B (BioGRID) [PMID 35271311]; DDX23 (BioGRID) [PMID 34079125]; DR1 (IntAct) [PMID 32814053]; ELAVL1 (BioGRID) [PMID 19322201]; FGFR3 (IntAct/BioGRID) [PMID 35384245]; GFAP (IntAct) [PMID 32814053]; GTF2B (IntAct) [PMID 32814053]; H2AZ1 (BioGRID) [PMID 35271311]; H2BC10 (IntAct/BioGRID) [PMID 25281560].
JADE3 interacts with H2BC17 (BioGRID) [PMID 24981860]; H2BC21 (BioGRID) [PMID 35271311]; H2BC4 (IntAct/BioGRID) [PMID 25281560]; H2BC6 (IntAct/BioGRID) [PMID 25281560]; H2BC7 (IntAct/BioGRID) [PMID 25281560]; H2BC8 (IntAct/BioGRID) [PMID 25281560]; H3-4 (BioGRID) [PMID 23281010]; H3C1 (BioGRID) [PMID 36089195]; H3C10 (BioGRID) [PMID 36089195]; H3C11 (BioGRID) [PMID 36089195]; H3C12 (BioGRID) [PMID 36089195]; H3C2 (BioGRID) [PMID 36089195]; H3C3 (BioGRID) [PMID 36089195]; H3C4 (BioGRID) [PMID 36089195]; H3C6 (BioGRID) [PMID 36089195]; H3C7 (BioGRID) [PMID 36089195]; H3C8 (BioGRID) [PMID 36089195]; H4C1 (BioGRID) [PMID 30804502]; H4C11 (BioGRID) [PMID 30804502]; H4C12 (BioGRID) [PMID 30804502]; H4C13 (BioGRID) [PMID 30804502]; H4C14 (BioGRID) [PMID 30804502]; H4C15 (BioGRID) [PMID 30804502]; H4C16 (BioGRID) [PMID 30804502]; H4C2 (BioGRID) [PMID 30804502].
JADE3 interacts with H4C3 (BioGRID) [PMID 30804502]; H4C4 (BioGRID) [PMID 30804502]; H4C5 (BioGRID) [PMID 30804502]; H4C6 (BioGRID) [PMID 30804502]; H4C8 (BioGRID) [PMID 30804502]; H4C9 (BioGRID) [PMID 30804502]; HRG (BioGRID) [PMID 24981860]; ING3 (IntAct/BioGRID) [PMID 26496610]; ING4 (IntAct/BioGRID) [PMID 16387653, 24981860, 26496610]; ING5 (IntAct/BioGRID) [PMID 16387653, 24981860, 33961781]; JADE1 (BioGRID) [PMID 24981860]; JADE2 (BioGRID) [PMID 24981860]; KAT6A (BioGRID) [PMID 24981860]; KAT6B (BioGRID) [PMID 24981860]; KAT7 (IntAct/BioGRID) [PMID 16387653, 24981860, 27270040, 28514442, 33961781]; LAMP2 (IntAct) [PMID 32814053]; MAGEA11 (IntAct/BioGRID) [PMID 25416956, 32296183, 32814053]; MEAF6 (IntAct/BioGRID) [PMID 24981860, 28514442, 33961781]; MTDH (BioGRID) [PMID 22199357]; NDUFV2 (IntAct) [PMID 32814053]; NINL (BioGRID) [PMID 28718761]; NPM1 (IntAct/BioGRID) [PMID 26496610]; NUP43 (BioGRID) [PMID 37689310]; POLR1G (BioGRID) [PMID 34079125]; RARA (BioGRID) [PMID 26496610].
JADE3 interacts with RPL10 (IntAct/BioGRID) [PMID 26496610]; S100A2 (BioGRID) [PMID 33961781]; SASH1 (BioGRID) [PMID 30480076]; SNRNP40 (BioGRID) [PMID 37689310]; SQSTM1 (BioGRID) [PMID 34079125]; SSRP1 (BioGRID) [PMID 35271311]; TARDBP (IntAct) [PMID 32814053]; TRIM55 (IntAct/BioGRID) [PMID 31391242]; TRIM63 (IntAct/BioGRID) [PMID 31391242]; XPO1 (BioGRID) [PMID 26673895].
JADE3 is affected by zinc(2+) (IntAct) [PMID 14681455, 16387653, 22144582].
JADE3 is in a complex with ING4 (IntAct/CORUM) [PMID 14681455, 16387653, 22144582]; ING5 (IntAct/CORUM) [PMID 14681455, 16387653, 22144582]; KAT7 (IntAct/CORUM) [PMID 14681455, 16387653, 22144582]; MEAF6 (IntAct/CORUM) [PMID 14681455, 16387653, 22144582].